cytoplasmic vesicle
Sus scrofa, Gene Ontology annotations

A vesicle found in the cytoplasm of a cell.

Identifier: GO:0031410
Parent terms: is a intracellular vesicle; part of cytoplasm
Child terms with annotated genes: GARP complex (5); endosome (745); Golgi-associated vesicle (69); transport vesicle (258); coated vesicle (195); endocytic vesicle (156); cytoplasmic vesicle membrane (714); chitosome (18); pigment granule (72); cytoplasmic vesicle lumen (10); sperm cytoplasmic droplet (4); mitochondrion-derived vesicle (2); secretory vesicle (387); endosomal intralumenal vesicle (4); granular vesicle (1)
Aspect: cellular component
Further genes annotated only to more specific terms: 1247
Evidence codes: IBA biological aspect of ancestor; IEA electronic annotation; ISS sequence or structural similarity

Genes annotated directly (9):
- RAB5A (RAB5A, member RAS oncogene family): located in, ISS; IEA
- HAS2 (hyaluronan synthase 2): part of, IEA
- HYAL3 (hyaluronidase 3): located in, ISS
- RHCG (Rh family C glycoprotein): located in, ISS
- HCRT (hypocretin neuropeptide precursor): located in, ISS; IEA
- MLC1 (modulator of VRAC current 1): is active in, IBA | located in, ISS; IEA
- GBP1 (guanylate binding protein 1): is active in, IBA; IEA
- HYAL1 (hyaluronidase 1): is active in, IBA | located in, IEA; ISS
- STARD4 (StAR related lipid transfer domain containing 4): part of, IEA

Genes annotated directly: located in, IEA (178):
CLCN3 PRSS16 NOSTRIN PRSS12 APPL2 OPTN DVL2 GIPC1 TRAF7 TH RAB13 ARCN1 DMTN A0A4X1SMP0 SYTL2 IFT20 KCNK1 RAB17 KDR PSEN1 PLEKHF2 RABEP1 TBC1D2 BICD1 MARVELD3
ADAMTS1 VPS11 NOTCH1 ARRDC2 SGK3 SPHK1 MAPK8IP3 ACSBG1 SERHL2 GRP ABCG4 NEU1 AP1B1 GAD2 PDE6D STX12 CORO7 AP2A2 ADD2 WDR11 DPP7 TAOK2 ARRDC1 KIAA0319L PSMC5
RNASE6 C12H17orf75 TRPM7 LNPEP SLC39A2 CXCR4 TMEM163 TGFA SLC9A6 IER3IP1 ANXA13 SNAPIN SFTPA1 MALL DVL1 CLN3 LGALS8 RAB11FIP4 CTSZ MIB1 KCNQ1 NRSN2 ITGA5 SPAST BICD2
ERBB2 SLC39A4 RP2 MYO1C TFR2 SPRED2 SLC30A8 ESD BECN1 IST1 RIN3 SPG11 RAB11B FLRT1 PRDX5 NRSN1 STOML1 CRACR2A CD93 COPE LAMP3 MYO5A MMP14 ECPAS TBC1D23
FCHSD1 HPS1 NKD2 SPATA1 C5AR1 RAB25 BACE1 ARRB2 RAB23 ANXA1 AXIN1 OPRL1 TMEM35A MARCHF2 AZIN2 TBC1D12 DLL1 RAB5C BTK SNX17 PGAP3 LAPTM5 RAB11FIP1 KIF21B FGFR1
ADGRF5 CALY LRRK2 SEC31A JMY ANKRD27 BLOC1S6 TBC1D2B CCDC88A SGSM1 VGF LOC102165807 MAN1A1 PKD2L1 SH3TC2 TEPSIN ANP32E CST7 ENPEP RAB11A GRM4 PDGFRB VIPAS39 TTC5 MPEG1
DSC2 ATP2C2 SIGMAR1 GCH1 CLVS2 ARHGEF2 FNBP1L ABCA4 RAB44 PDPN TFRC FGFR2 PTPN23 TBC1D7 TM2D3 AP2B1 TF SLA2 WIPF1 HFE VPS45 SGSM2 PI4K2A MPDZ LRP6
SLC17A5 AQP2 PRF1

Genes annotated directly: located in, IEA; ISS (5):
HTR2A, ATM, MYO6, SOD1, APP

Genes annotated directly: is active in, IBA | located in, IEA (21):
HYAL2, AMOTL2, N4BP3, HTT, AMOT, CAV2, AGFG1, USP6NL, SNX9, KIAA0319, NUMB, FLOT1, ARRB1, FAM91A1, AMOTL1, TMEM198, FLOT2, SNX18, HAP1, RUSC2, SNX33

Genes annotated directly: is active in, IBA (30):
HYAL4, TRAK2, PLD2, TBC1D21, RNF157, RAC2, LOC100523310, GBP2, DENND4C, TMEM123, DENND4A, DENND3, LOC102161784, ALS2CL, RAC3, RHOBTB1, LOC100523668, F1RSX1, OCEL1, DYSF, PLD1, STXBP4, GBP5, SLC30A5, LOC100155195,
CD164L2, TMEM198B, RUSC1, CAV1, DENND4B

Genes annotated directly: colocalizes with, IEA (5):
ATP7B, FES, SPRED1, EMP2, ITGB1
